GO term: nuclear outer membrane-endoplasmic reticulum membrane network
Species: Candidozyma auris
Database: Gene Ontology annotations
Description: The continuous network of membranes encompassing the nuclear outer membrane and the endoplasmic reticulum membrane.
Identifier: GO:0042175
Synonyms: nuclear membrane-endoplasmic reticulum continuum; nuclear membrane-ER network
Parent terms: is a membrane; part of endomembrane system
Child terms with annotated genes: endoplasmic reticulum membrane (39)
Aspect: cellular component
Evidence codes: IEA electronic annotation

Genes annotated directly (2):
- B9J08_004587: located in, IEA
- HMG1 (hydroxymethylglutaryl-CoA reductase (NADPH) HMG1): located in, IEA

Further genes annotated to more specific terms (38):
CJI97_003596 B9J08_003502 B9J08_004046 CJI97_004357 B9J08_003347 B9J08_000778 CJI97_001239 CJI97_001193 CJI97_004207 B9J08_001365 B9J08_005351 B9J08_001579 B9J08_005400 B9J08_000749 B9J08_000519 CJI97_003519 CJI97_000894 PMR1 B9J08_005204 CJI97_005388 B9J08_001612 B9J08_000681 CJI97_001925 B9J08_001411 B9J08_001183
CJI97_002374 B9J08_001216 CJI97_004410 CJI97_002660 B9J08_002380 CJI97_002454 B9J08_005295 CJI97_000918 CJI97_001207 CJI97_003978 CJI97_002367 B9J08_001228 CJI97_004139
